Organism: Mus musculus
Source: Alliance of Genome Resources curated wild-type expression
Aspect: anatomical structure
Further genes annotated only to more specific terms: 1191

Genes expressed here (320):
- Panx3: (TS28, RT-PCR) PMID:31202927
- Akt2: (TS28, western) PMID:20665729; (TS19, RNA in situ) PMID:9620559
- Iws1: (TS28, RT-PCR) PMID:30208029
- Mat2a: (TS28, RT-PCR) PMID:30265288
- Por: (TS25, RT-PCR) PMID:10633870
- Agrn: (TS26, RT-PCR) PMID:11018052; (TS28, northern) PMID:11018052; 1 more
- Mocs2: (TS28, RT-PCR) PMID:27138983; (TS28, western) PMID:27138983
- Csad: (TS28, western) PMID:26327310; (TS28, RT-PCR) PMID:26327310
- Inpp5a (inositol polyphosphate-5-phosphatase A): (TS28, RT-PCR) PMID:26051944
- Wwox: (TS28, western) PMID:17360458
- Cdk14: (TS28, northern) PMID:9547506
- Cd59b: (TS28, immunohistochemistry) PMID:11471050; (TS28, RT-PCR) PMID:11471050
- Iqgap2: (TS20, RNA in situ) PMID:15457341; (TS21, RNA in situ) PMID:15457341; 4 more
- Tead2: (TS28, northern) PMID:11024178
- Hnrnpa1: (TS28, western) PMID:32086392; (TS26, western) PMID:32086392; 2 more
- Insl5: (TS28, RT-PCR) PMID:27069866
- Slc39a1: (TS28, northern) PMID:14525987; (TS28, RT-PCR) PMID:14525987
- Col23a1: (TS28, western) PMID:16728390
- Clcn3: (TS21, RNA in situ) PMID:7665160
- Zfhx2: (TS28, RT-PCR) PMID:23300874
- Cul9: (TS28, western) PMID:21487039
- Exosc5: (TS28, RT-PCR) PMID:37940010
- Kat6b: (TS28, northern) PMID:10821753
- Jag2 (jagged 2): (TS28, northern) PMID:9315665
- Slk (STE20-like kinase): (TS22, knock-in reporter) PMID:24868594
- Ccnyl1: (TS28, RT-PCR) PMID:27203244
- Lmna: (TS23, immunohistochemistry) PMID:2680424
- Sox6: (TS27, northern) PMID:9755172
- Iqgap1: (TS22, RNA in situ) PMID:15457341; (TS24, RNA in situ) PMID:15457341; 3 more
- Celf1: (TS28, western) PMID:32086392; (TS23, western) PMID:32086392; 2 more
- Osr2 (odd-skipped related 2): (TS28, RT-PCR) PMID:37573958
- Hnrnpk: (TS17, RT-PCR) PMID:35008534
- Cd2bp2: (TS28, western) PMID:26082520; (TS28, RT-PCR) PMID:26082520
- Appl1: (TS28, western) PMID:20665729
- Men1: (TS28, northern) PMID:9824159
- Timp1: (TS27, RT-PCR) PMID:11988080; (TS28, RT-PCR) PMID:11988080; 1 more
- Timp3: (TS28, northern) PMID:11052264; (TS28, northern) PMID:9285822; 2 more
- Rtl6: (TS28, RT-PCR) PMID:36162816; (TS27, RT-PCR) PMID:36162816
- Stim1: (TS27, knock-in reporter) PMID:22411552; (TS23, knock-in reporter) PMID:22411552; 3 more
- Ccne1: (TS28, western) PMID:10380928
- Exosc8: (TS28, RT-PCR) PMID:37940010
- Cox7b2: (TS28, RT-PCR) PMID:34326397
- Sox5: (TS27, northern) PMID:9755172
- Vegfa: (TS28, RT-PCR) PMID:29925004
- Tm9sf4: (TS28, western) PMID:38719197
- Pten: (TS28, northern) PMID:9799734; (TS28, western) PMID:20665729
- Cfap206: (TS28, RT-PCR) PMID:32376681
- Mbnl1: (TS28, western) PMID:32086392; (TS27, western) PMID:32086392; 2 more
- Exosc1: (TS28, RT-PCR) PMID:37940010; (TS28, RT-PCR)
- Hnrnph1: (TS23, western) PMID:32086392; (TS26, western) PMID:32086392; 2 more
- Plpp7 (phospholipid phosphatase 7 (inactive)): (TS20, RNA in situ) PMID:33514739
- Snrnp70: (TS23, RT-PCR) PMID:21283520; (TS28, RT-PCR) PMID:21283520
- Dync1i2: (TS28, RT-PCR) PMID:20657784
- Exosc6: (TS28, RT-PCR) PMID:37940010
- Polm: (TS28, RT-PCR) PMID:27172884
- Btg3: (TS28, RT-PCR) PMID:19234306
- Dag1: (TS28, immunohistochemistry) PMID:23940011
- Prpf3: (TS23, RT-PCR) PMID:21283520; (TS28, RT-PCR) PMID:21283520
- Canx: (TS27, RT-PCR) PMID:18528784
- Sebox: (TS28, RT-PCR) PMID:18753614
- Srf: (TS28, northern) PMID:9218459
- Cd164: (TS28, northern) PMID:10491205
- Crot: (TS28, RT-PCR) PMID:28335007
- Rxrg: (TS28, northern) PMID:8799145; (TS28, RT-PCR) PMID:8799145
- Faap20: (TS28, knock-in reporter) PMID:25917546
- Fam220a: (TS28, northern) PMID:23917203
- Ccnd1: (TS28, western) PMID:10380928
- Zbtb16: (TS28, northern) PMID:8541544
- Prpf4: (TS23, RT-PCR) PMID:21283520; (TS28, RT-PCR) PMID:21283520
- Lamb3: (TS28, RT-PCR) PMID:23472759
- Sf3a3 (splicing factor 3a, subunit 3): (TS23, RT-PCR) PMID:21283520; (TS28, RT-PCR) PMID:21283520
- Rpl29: (TS26, RNA in situ) PMID:10964519
- Mc1r: (TS21, RNA in situ) PMID:29316344
- Capn2: (TS22, RNA in situ) PMID:18415939
- Sema6c: (TS28, RT-PCR) PMID:12110693
- Macrod2 (mono-ADP ribosylhydrolase 2): (TS28, RT-PCR) PMID:30619475
- Prpf8: (TS28, RT-PCR) PMID:21283520; (TS23, RT-PCR) PMID:21283520
- Sostdc1: (TS27, knock-in reporter) PMID:23994639
- Cnot6l: (TS28, RT-PCR) PMID:30478191
- Nos1: (TS28, immunohistochemistry) PMID:23940011
- Exosc9: (TS28, RT-PCR) PMID:37940010
- Uri1: (TS28, northern) PMID:9878255
- Gpr155 (G protein-coupled receptor 155): (TS28, RT-PCR) PMID:20537985
- Lamc1: (TS28, RT-PCR) PMID:23472759
- Pgf: (TS28, RT-PCR) PMID:29925004
- Timp2: (TS27, RT-PCR) PMID:11988080; (TS28, northern) PMID:11052264; 2 more
- Des: (TS28, northern) PMID:7720210
- Pabpc1: (TS28, RT-PCR) PMID:37704377
- Sv2b: (TS26, immunohistochemistry) PMID:11018052
- Fxr1: (TS28, western) PMID:16000371; (TS28, northern) PMID:16000371; 1 more
- Exosc3: (TS28, RT-PCR) PMID:37940010
- Fbxo11: (TS26, immunohistochemistry) PMID:17035249; (TS24, immunohistochemistry) PMID:17035249
- Slc13a1: (TS28, RT-PCR) PMID:31202927
- Exosc10: (TS28, RT-PCR) PMID:37940010
- Izumo1r: (TS28, RT-PCR) PMID:11111049
- Tm9sf2: (TS28, western) PMID:38719197
- Asf1a (anti-silencing function 1A histone chaperone): (TS28, RT-PCR) PMID:21987787
- Ntf3: (TS21, knock-in reporter) PMID:8982156
- Dok7: (TS26, RT-PCR) PMID:34163073
- Smarcd3: (TS28, RT-PCR) PMID:14701856; (TS23, RNA in situ) PMID:14701856
- S1pr1 (sphingosine-1-phosphate receptor 1): (TS28, northern) PMID:9931453
- Fam3c: (TS28, western) PMID:27256505
- Nlrp4f: (TS28, RT-PCR) PMID:31575650
- Scpep1: (TS15, immunohistochemistry) PMID:16461364
- Tcf7l2 (transcription factor 7 like 2, T cell specific, HMG box): (TS28, northern) PMID:9880534
- Otub1: (TS28, western) PMID:34793600
- Calu: (TS20, RNA in situ) PMID:22178608
- Cd59a: (TS28, RT-PCR) PMID:11471050; (TS28, immunohistochemistry) PMID:11471050
- Adamts18 (ADAM metallopeptidase with thrombospondin type 1 motif 18): (TS28, RT-PCR) PMID:27638769
- Kdr: (TS28, RT-PCR) PMID:29925004
- Majin: (TS28, RT-PCR) PMID:34326397
- Adgrd1: (TS28, RT-PCR) PMID:31202927
- Bsg: (TS21, RNA in situ) PMID:9639355; (TS23, RNA in situ) PMID:9639355
- Ccnd3: (TS21, RNA in situ) PMID:18311721
- Cdkl5: (TS28, RT-PCR) PMID:27315173
- Htra4: (TS28, RT-PCR) PMID:26353049
- Ino80: (TS28, northern) PMID:26975355
- Cnnm2: (TS26, western) PMID:28033128
- Bnip3: (TS26, western) PMID:40025034
- Lnx2: (TS28, RT-PCR) PMID:36674899
- Gm773: (TS28, RT-PCR) PMID:34326397
- Mat2b (methionine adenosyltransferase 2 non-catalytic beta subunit methionine): (TS28, RT-PCR) PMID:30265288
- Nusap1: (TS28, RT-PCR) PMID:20807801
- Esrra: (TS28, northern) PMID:9271417
- Hk2 (hexokinase 2): (TS28, western) PMID:32152094
- Nedd4: (TS26, western) PMID:19345204
- Gsk3b: (TS28, western) PMID:20665729; (TS28, western) PMID:12065620
- Ccm2l: (TS28, northern) PMID:22898778
- Klhl41: (TS27, RT-PCR) PMID:28826497
- Drg1: (TS28, western) PMID:1280421; (TS28, northern) PMID:1280421
- Pecam1 (platelet/endothelial cell adhesion molecule 1): (TS28, immunohistochemistry) PMID:16956626
- Akt3: (TS28, western) PMID:20665729
- Rtl1: (TS22, immunohistochemistry) PMID:32878913
- Fstl1: (TS28, RT-PCR) PMID:20861081
- Klhl40: (TS21, knock-in reporter) PMID:25940086; (TS19, knock-in reporter) PMID:25940086
- Myog: (TS17, RT-PCR) PMID:30622218; (TS17, RT-PCR) PMID:35008534
- Myod1: (TS22, RNA in situ) PMID:18415939; (TS22, RNA in situ) PMID:9382869; 2 more
- Nepn: (TS28, RT-PCR) PMID:31861348
- Tm9sf1: (TS28, western) PMID:38719197
- Zfp932: (TS28, RT-PCR) PMID:21177534
- Col5a1: (TS28, northern) PMID:15579311
- Sgca: (TS20, RT-PCR) PMID:25091331; (TS17, RT-PCR) PMID:25091331; 1 more
- Sparcl1: (TS28, northern) PMID:10611244
- Eif3e: (TS28, western) PMID:30087825; (TS28, RT-PCR) PMID:30087825
- Mef2d: (TS21, RNA in situ) PMID:8614558
- Slc16a3 (solute carrier family 16 (monocarboxylic acid transporters), member 3): (TS28, RT-PCR) PMID:18385447; (TS28, RT-PCR) PMID:31202927
- Panx1: (TS28, RT-PCR) PMID:31202927
- Zdbf2linc: (TS28, RT-PCR) PMID:23764515; (TS23, RT-PCR) PMID:23764515
- Gadl1: (TS28, western) PMID:26327310; (TS28, RT-PCR) PMID:26327310
- Vdac1: (TS26, western) PMID:40025034
- Lama2: (TS28, RT-PCR) PMID:23472759
- Optn: (TS28, northern) PMID:16569640
- Actb: (TS28, northern) PMID:11318609
- Fndc5: (TS28, RT-PCR) PMID:34650969
- Wnt9b: (TS24, RNA in situ) PMID:12573259; (TS28, northern) PMID:12573259
- Nrn1l: (TS28, RT-PCR) PMID:18265009
- Tuba3b: (TS28, RT-PCR) PMID:34326397
- Plod2: (TS28, RT-PCR) PMID:16996725; (TS28, western) PMID:16996725
- Flt1: (TS28, RT-PCR) PMID:29925004
- Zfhx4: (TS28, RT-PCR) PMID:23300874
- Prpf31: (TS28, RT-PCR) PMID:21283520; (TS23, RT-PCR) PMID:21283520
- Mad2l2: (TS28, western) PMID:23463509
- Abcb7: (TS28, northern) PMID:16467350
- Intu: (TS28, western) PMID:20067783
- Hnrnpa2b1: (TS28, western) PMID:32086392; (TS26, western) PMID:32086392; 2 more
- Tm9sf3 (transmembrane 9 superfamily member 3): (TS28, western) PMID:38719197
- S100a4: (TS28, northern) PMID:7615639
- Ezh2: (TS28, RT-PCR) PMID:40923763
- Synm: (TS28, immunohistochemistry) PMID:25179606; (TS28, RT-PCR) PMID:25179606
- Lamc3: (TS28, RT-PCR) PMID:23472759
- Pptc7: (TS26, western) PMID:40025034
- S1pr3: (TS28, northern) PMID:9931453
- Vps13b: (TS28, RT-PCR) PMID:37573958
- Lpar4: (TS26, RNA in situ) PMID:20713964
- Slc38a2: (TS28, RT-PCR) PMID:31570606
- Slc39a2: (TS28, RT-PCR) PMID:14525987
- Mrpl17: (TS28, RT-PCR) PMID:37940010
- Lama5: (TS28, RT-PCR) PMID:23472759
- Nde1: (TS28, northern) PMID:11163258; (TS26, northern) PMID:11163258
- Yy2: (TS28, RT-PCR) PMID:27791185; (TS28, western) PMID:27791185
- Hipk2: (TS23, northern) PMID:11798164; (TS28, RT-PCR) PMID:11798164
- Sgms2: (TS28, RT-PCR) PMID:31202927
- Abcb6: (TS28, northern) PMID:16467350
- Esyt2: (TS28, RT-PCR) PMID:25486202; (TS28, RT-PCR) PMID:27399837
- Plp1: (TS28, RT-PCR) PMID:9253653
- Ache: (TS28, RT-PCR) PMID:9223334; (TS26, immunohistochemistry) PMID:11018052
- Zfp521: (TS28, northern) PMID:19095088
- Mirg: (TS28, northern) PMID:19194500; (TS20, RNA in situ) PMID:29237115
- Ttc9: (TS28, western) PMID:22917536
- L3mbtl2: (TS28, northern) PMID:22770845
- Gipc1: (TS27, western) PMID:10414980
- Dcp1a (decapping mRNA 1A): (TS28, western) PMID:33813271
- Polb: (TS28, RT-PCR) PMID:27172884
- Mcm5: (TS28, northern) PMID:9601985
- Lamc2: (TS28, RT-PCR) PMID:23472759
- Ppfia2: (TS28, western) PMID:21618221
- Sdc1: (TS22, immunohistochemistry) PMID:7867507
- Lama4: (TS28, RT-PCR) PMID:23472759
- P2ry6: (TS16, immunohistochemistry) PMID:21413988
- Ep300: (TS22, immunohistochemistry) PMID:10610021
- Slc16a7: (TS28, RT-PCR) PMID:18385447
- Hsp90aa1: (TS17, immunohistochemistry) PMID:12136260; (TS23, immunohistochemistry) PMID:12136260; 5 more
- Sim2: (TS20, RNA in situ) PMID:8812055
- Fetub: (TS25, RT-PCR) PMID:30189195; (TS28, RT-PCR) PMID:30189195
- Brd2 (bromodomain containing 2): (TS28, northern) PMID:9811568
- Pcna: (TS28, northern) PMID:10891596
- Erbb2: (TS27, immunohistochemistry) PMID:7887448
- Ccny (cyclin Y): (TS28, RT-PCR) PMID:27203244
- E2f6: (TS28, northern) PMID:11594747; (TS28, western) PMID:34117224
- Met: (TS19, RNA in situ) PMID:8408200
- Zfhx3: (TS28, RT-PCR) PMID:23300874
- Maged1 (MAGE family member D1): (TS24, RT-PCR) PMID:12204258; (TS26, RT-PCR) PMID:12204258; 2 more
- Ankrd1: (TS22, RNA in situ) PMID:9382869
- Gm40264: (TS28, RT-PCR) PMID:28335007
- Lama1: (TS28, RT-PCR) PMID:23472759
- Igf2r: (TS25, knock-in reporter) PMID:9076684; (TS21, knock-in reporter) PMID:9076684
- Musk: (TS24, RNA in situ) PMID:8892231
- Acta2: (TS17, immunohistochemistry) PMID:26718006
- Sf3b1: (TS28, northern) PMID:11252167
- Runx2: (TS28, northern) PMID:20025746
- Oxtr: (TS28, RT-PCR) PMID:26442453
- Clu: (TS28, northern) PMID:8354695
- Ppfia1: (TS28, western) PMID:21618221
- Ager: (TS24, immunohistochemistry) PMID:19679874
- Cox8c: (TS28, RT-PCR) PMID:34326397
- Zfp449: (TS28, RT-PCR) PMID:25546433
- Robo1: (TS21, western) PMID:12123796; (TS21, RT-PCR) PMID:12123796; 6 more
- Fbxo38: (TS28, northern) PMID:14729953
- Cnot6: (TS28, RT-PCR) PMID:30478191
- Rb1: (TS22, RNA in situ) PMID:9150384; (TS25, RNA in situ) PMID:9150384; 2 more
- Ptbp2: (TS28, western) PMID:27791185
- Adgrg6: (TS28, RT-PCR) PMID:21124978
- Nrn1: (TS28, RT-PCR) PMID:18265009
- Exosc7: (TS28, RT-PCR) PMID:37940010
- Chd2: (TS22, RNA in situ) PMID:30277262
- Gm30263: (TS28, RT-PCR) PMID:23040067
- Hk1: (TS28, western) PMID:32152094
- Stk16: (TS28, northern) PMID:9817935
- Abca3: (TS28, western) PMID:17142808
- Exosc2: (TS28, RT-PCR) PMID:37940010
- Fgfr1: (TS28, northern) PMID:8382556; (TS25, northern) PMID:8382556
- Ptgs1: (TS26, western) PMID:20236942
- Spp1: (TS24, immunohistochemistry) PMID:40544540
- Plut: (TS28, RT-PCR) PMID:23040067
- Sv2a: (TS26, immunohistochemistry) PMID:11018052
- Ephb3: (TS28, northern) PMID:7478528
- Arnt: (TS28, northern) PMID:8657146
- Ptpn18: (TS28, northern) PMID:8875997
- Rer1: (TS28, western) PMID:30260951
- Rbm24: (TS17, RNA in situ) PMID:30133047
- Pitx2: (TS20, knock-in reporter) PMID:17384148; (TS17, knock-in reporter) PMID:17384148; 1 more
- Lamb2: (TS28, RT-PCR) PMID:23472759
- 2810429I04Rik: (TS27, RT-PCR) PMID:30553885
- Gprc6a: (TS28, RT-PCR) PMID:28851741
- Slc7a3: (TS28, RT-PCR) PMID:36528691
- Cdh11: (TS28, northern) PMID:9675053
- Fgfr2: (TS25, northern) PMID:8382556; (TS28, northern) PMID:8382556
- Zc3h8: (TS28, northern) PMID:11318609
- Zbtb7a: (TS28, northern) PMID:9927193
- Cebpz: (TS28, RT-PCR) PMID:8604343
- Crebbp: (TS22, immunohistochemistry) PMID:10610021
- Bglap3: (TS28, RT-PCR) PMID:31202927
- Slc39a3: (TS28, northern) PMID:14525987
- Ezh1: (TS28, RT-PCR) PMID:40923763
- Timp4: (TS27, RT-PCR) PMID:11988080; (TS28, RT-PCR) PMID:11988080
- Dlk1: (TS28, RT-PCR) PMID:24582655; (TS28, RT-PCR) PMID:19194500; 10 more
- Esyt1: (TS28, RT-PCR) PMID:25486202
- Ptn: (TS24, immunohistochemistry) PMID:7867507
- Mcm9: (TS28, RT-PCR) PMID:21987787
- Faiml: (TS28, RT-PCR) PMID:34326397
- Hgs: (TS28, RT-PCR) PMID:26115514; (TS28, western) PMID:26115514
- Akt1: (TS28, western) PMID:20665729
- Poll: (TS28, RT-PCR) PMID:27172884
- Rian: (TS28, northern) PMID:19194500; (TS20, RNA in situ) PMID:29237115
- Mdm2 (MDM2 proto-oncogene): (TS28, RT-PCR) PMID:8660994
- Cluh: (TS28, western) PMID:28188211
- Hhip: (TS28, RT-PCR) PMID:31202927
- Lamb1 (laminin B1): (TS28, RT-PCR) PMID:23472759
- Cldn3: (TS28, RT-PCR) PMID:20844758
- Fgfr3: (TS28, northern) PMID:8382556
- Cand2: (TS18, RNA in situ) PMID:12207886
- Exosc4: (TS28, RT-PCR) PMID:37940010
- Adamts6: (TS26, RT-PCR) PMID:41399538
- Fat3: (TS28, RT-PCR) PMID:31202927
- Gja5 (gap junction protein, alpha 5): (TS15, RNA in situ) PMID:9285645; (TS20, RNA in situ) PMID:9285645
- Cldn13: (TS28, RT-PCR) PMID:20844758
- Map2k7: (TS20, RNA in situ) PMID:9405446; (TS17, RNA in situ) PMID:9405446
- Mageb4: (TS28, RT-PCR) PMID:37451217
- Dip2a: (TS28, RT-PCR) PMID:20861081
- S1pr2: (TS28, northern) PMID:9931453
- Ano6 (anoctamin 6): (TS28, RT-PCR) PMID:22936354
- Foxn3: (TS28, RT-PCR) PMID:20691664
- Csrp3: (TS22, RNA in situ) PMID:9382869
- Btbd18: (TS28, RT-PCR) PMID:28292424
- Ngf (nerve growth factor): (TS23, immunohistochemistry) PMID:8907554; (TS22, immunohistochemistry) PMID:8907554
- Panx2: (TS28, RT-PCR) PMID:31202927
- Elavl1: (TS23, western) PMID:32086392; (TS27, western) PMID:32086392; 3 more
- Hspb1: (TS28, RT-PCR) PMID:15122254
- Ecrg4: (TS28, RT-PCR) PMID:21349154
- Tuba3a: (TS28, RT-PCR) PMID:34326397
- Bmpr2: (TS24, RNA in situ) PMID:9303341
- Bnip3l: (TS26, western) PMID:40025034
- Parm1: (TS17, RNA in situ) PMID:22766399; (TS15, RNA in situ) PMID:22766399
- Zfp64: (TS28, RT-PCR) PMID:18430783
- Hnrnpd: (TS28, western) PMID:11103939
- Tomm70a: (TS26, western) PMID:40025034
- Foxj1: (TS28, RT-PCR) PMID:32376681
- Ptbp1: (TS28, western) PMID:27791185
- Cdh15: (TS28, northern) PMID:9675053; (TS28, immunohistochemistry) PMID:25179606
- Ephb4: (TS28, northern) PMID:7478528
- Twsg1 (twisted gastrulation BMP signaling modulator 1): (TS28, northern) PMID:11420619
- Noc4l: (TS28, RT-PCR) PMID:28012024
- Gan: (TS28, western) PMID:21486449
- Gm41584: (TS28, RT-PCR) PMID:23040067
- Disc1 (disrupted in schizophrenia 1): (TS28, western) PMID:27287808
- Ttn (titin): (TS23, immunohistochemistry) PMID:2680424
- Tmem119: (TS28, northern) PMID:20025746
- Col19a1: (TS26, RT-PCR) PMID:9202028
- Cytl1 (cytokine-like 1): (TS28, RT-PCR) PMID:32736681
- Myoparr: (TS17, RT-PCR) PMID:30622218

Structure: muscle tissue
Identifier: EMAPA:32715
Parent terms: is a tissue; part of musculature
Child terms with annotated genes: smooth muscle tissue (503); striated muscle tissue (905)
